GO term: nucleoside diphosphate metabolic process
Species: Pseudomonas aeruginosa PAO1
Database: Gene Ontology annotations
Description: The chemical reactions and pathways involving a nucleoside diphosphate, a compound consisting of a nucleobase linked to a deoxyribose or ribose sugar esterified with diphosphate on the sugar.
Identifier: GO:0009132
Synonyms: nucleoside diphosphate metabolism
Parent terms: is a nucleoside phosphate metabolic process
Child terms with annotated genes: nucleoside diphosphate biosynthetic process (3); nucleoside diphosphate catabolic process (10); purine nucleoside diphosphate metabolic process (11); pyrimidine nucleoside diphosphate metabolic process (2); ribonucleoside diphosphate metabolic process (12)
Aspect: biological process
Evidence codes: IBA biological aspect of ancestor

Genes annotated directly (1):
- adk (adenylate kinase): involved in, IBA

Further genes annotated to more specific terms (13):
- tpiA (triosephosphate isomerase)
- pgk (phosphoglycerate kinase)
- fda (fructose-1,6-bisphosphate aldolase)
- eno (enolase)
- pykF (pyruvate kinase)
- tmk (thymidylate kinase)
- pgm (2,3-bisphosphoglycerate-independent phosphoglycerate mutase)
- pyrH (uridylate kinase)
- glk (glucokinase)
- gmk (guanylate kinase)
- pgi (glucose-6-phosphate isomerase)
- gap
- pykA (pyruvate kinase)
